# ureteral mesenchyme outer layer

Organism: Mus musculus
Source: Alliance of Genome Resources curated wild-type expression
Aspect: anatomical structure

Genes expressed here (61):
- Aard (alanine and arginine rich domain containing protein): (TS23, RNA in situ)
- Ace2 (angiotensin converting enzyme 2): (TS21, RNA in situ)
- Aff3 (AF4/FMR2 family, member 3): (TS23, RNA in situ)
- Aqp1 (aquaporin 1): (TS23, immunohistochemistry) PMID:18618131
- Casp4 (caspase 4, apoptosis-related cysteine peptidase): (TS23, RNA in situ)
- Clic6 (chloride intracellular channel 6): (TS23, RNA in situ)
- Col14a1 (collagen, type XIV, alpha 1): (TS23, RNA in situ)
- Col3a1 (collagen, type III, alpha 1): (TS23, RNA in situ)
- Col5a2 (collagen, type V, alpha 2): (TS23, RNA in situ)
- Col6a3 (collagen, type VI, alpha 3): (TS23, RNA in situ)
- Dnm3os (dynamin 3, opposite strand): (TS23, RNA in situ)
- Dpep1 (dipeptidase 1): (TS23, RNA in situ)
- Edaradd (EDAR associated via death domain): (TS23, RNA in situ)
- Ehf (ets homologous factor): (TS23, RNA in situ)
- Emilin1 (elastin microfibril interfacer 1): (TS23, RNA in situ)
- Eya4 (EYA transcriptional coactivator and phosphatase 4): (TS23, RNA in situ)
- Foxd1 (forkhead box D1): (TS23, RNA in situ)
- Foxi2 (forkhead box I2): (TS23, RNA in situ)
- Gja1 (gap junction protein, alpha 1): (TS23, RNA in situ)
- Gk (glycerol kinase): (TS23, RNA in situ)
- Gria4 (glutamate receptor, ionotropic, AMPA4 (alpha 4)): (TS23, RNA in situ)
- Gulp1 (GULP, engulfment adaptor PTB domain containing 1): (TS23, RNA in situ)
- Hapln1 (hyaluronan and proteoglycan link protein 1): (TS23, RNA in situ)
- Hopx (HOP homeobox): (TS23, RNA in situ)
- Igf1 (insulin-like growth factor 1): (TS23, RNA in situ)
- Lgals1 (lectin, galactose binding, soluble 1): (TS23, RNA in situ)
- Lix1l (Lix1-like): (TS23, RNA in situ)
- Lrp2 (low density lipoprotein receptor-related protein 2): (TS23, immunohistochemistry)
- Ltbp1 (latent transforming growth factor beta binding protein 1): (TS23, RNA in situ)
- Meis1 (Meis homeobox 1): (TS23, RNA in situ)
- Mfap4 (microfibrillar-associated protein 4): (TS23, RNA in situ)
- Mmrn1 (multimerin 1): (TS23, RNA in situ)
- Myc (Myc proto-oncogene, bHLH transcription factor): (TS23, RNA in situ)
- Nfs1 (nitrogen fixation gene 1 (S. cerevisiae)): (TS23, RNA in situ)
- Nid2 (nidogen 2): (TS23, RNA in situ)
- Notch1 (notch 1): (TS22, RNA in situ) PMID:35103284
- Notch3 (notch 3): (TS24, RNA in situ) PMID:35103284; (TS22, RNA in situ) PMID:35103284
- Notch4 (notch 4): (TS24, RNA in situ) PMID:35103284; (TS22, RNA in situ) PMID:35103284
- Npr3 (natriuretic peptide receptor 3): (TS23, RNA in situ)
- Nr2f2 (nuclear receptor subfamily 2, group F, member 2): (TS23, RNA in situ)
- Olfml3 (olfactomedin-like 3): (TS23, RNA in situ)
- Pdgfra (platelet derived growth factor receptor, alpha polypeptide): (TS23, RNA in situ)
- Peg3 (paternally expressed 3): (TS23, RNA in situ)
- Pgf (placental growth factor): (TS23, RNA in situ)
- Pid1 (phosphotyrosine interaction domain containing 1): (TS23, RNA in situ)
- Prickle2 (prickle planar cell polarity protein 2): (TS23, RNA in situ)
- Prnp (prion protein): (TS23, RNA in situ)
- Prrx1 (paired related homeobox 1): (TS23, RNA in situ)
- Ptn (pleiotrophin): (TS23, RNA in situ)
- Rassf2 (Ras association (RalGDS/AF-6) domain family member 2): (TS23, RNA in situ)
- S1pr3 (sphingosine-1-phosphate receptor 3): (TS23, RNA in situ)
- Sema5a (sema domain, seven thrombospondin repeats (type 1 and type 1-like), transmembrane domain (TM) and short cytoplasmic domain, (semaphorin) 5A): (TS23, RNA in situ)
- Sgcg (sarcoglycan, gamma (dystrophin-associated glycoprotein)): (TS23, RNA in situ)
- Slc60a2a (solute carrier family 60 member 2A): (TS23, RNA in situ)
- Snai2 (snail family zinc finger 2): (TS23, RNA in situ)
- Sparc (secreted acidic cysteine rich glycoprotein): (TS23, RNA in situ)
- Susd2 (sushi domain containing 2): (TS23, RNA in situ)
- Tgfb2 (transforming growth factor, beta 2): (TS23, RNA in situ)
- Tgfbi (transforming growth factor, beta induced): (TS23, RNA in situ)
- Tgm5 (transglutaminase 5): (TS23, RNA in situ)
- Tmt1b (thiol methyltransferase 1B): (TS23, RNA in situ)

Identifier: EMAPA:28570
Parent terms: part of ureteral mesenchyme
